Organism: Bos taurus
Source: Gene Ontology annotations
Aspect: molecular function
Evidence codes: IEA electronic annotation; ISS sequence or structural similarity

Genes annotated directly (1):
- NAGA: enables, IEA; ISS

GO term: alpha-N-acetylgalactosaminidase activity
Catalysis of the hydrolysis of terminal non-reducing N-acetyl-D-galactosamine residues in N-acetyl-alpha-D-galactosaminides.
Identifier: GO:0008456
Parent terms: is a hexosaminidase activity
